# NITRILOTRIACETIC ACID

Organism: Homo sapiens
Source: DSigDB
Evidence: PubChem bioassay activity

Targets (6):
- ARNT (aryl hydrocarbon receptor nuclear translocator)
- DRD3 (dopamine receptor D3)
- NFE2L2 (NFE2 like bZIP transcription factor 2): Potency 55.2593 uM; Ratio Potency (uM) 57.4211 uM
- RBBP8 (RB binding protein 8, endonuclease)
- SIX1 (SIX homeobox 1)
- TACC3 (transforming acidic coiled-coil containing protein 3)
